# coated vesicle

Organism: Homo sapiens
Source: Harmonizome dataset COMPARTMENTS Curated Protein Localization Evidence Scores
Set type: cellular component
Association: protein-cellular component associations by integrating evidence from manual literature curation
Measurement: association by literature curation

Small membrane-bounded organelle formed by pinching off of a coated region of membrane. Some coats are made of clathrin, whereas others are made from other proteins. (Gene Ontology, GO_0030135)

Genes (257):
DAB2, LMAN2L, RAB14, TNK2, SYN3, AP1M1, AP1M2, TYRP1, GABRA2, SEC13, AP2A1, VAMP2, SNX9, DIPK2A, FCHO2, NCALD, WIPI1, TMED7, SEPTIN5, TMED2, TMED9, FURIN, PHETA2, PHETA1, CLTCL1,
OCRL, VAMP3, TICAM2, SEC31B, SEC31A, AFTPH, STEAP2, CLN3, DTNBP1, GOPC, COPB1, COPB2, NUMB, RASSF9, PIK3C2A, AP2S1, TOR1A, SREBF1, SREBF2, COPG2, HIP1, STX6, COPZ2, COPZ1, SEC24C,
SEC24D, ECPAS, RAB35, SLC17A5, SLC2A4, DMXL2, AP1G2, KLHL12, RAB27B, SCYL1, AP1S1, CLINT1, HIP1R, SYT4, AP1G1, PICALM, SNAPIN, SYP, SYT1, PPT1, IGF2R, SCYL2, MYO6, DENND1A, CLTC,
CEMIP, COPS5, COPS4, SPG21, AP1B1, YIPF5, VWF, AP2M1, GGA2, VMA21, AMPH, TPRG1L, SEC24A, HLA-DRB1, HLA-DRB4, SH3GL2, HLA-DRB5, HSPA8, RPH3A, MT3, MCFD2, CLVS2, STX17, HLA-DPA1, SEMA4C,
GAD2, GAD1, OTOF, HLA-DRB3, SEC24B, HLA-DRA, SEC23A, SORT1, CD207, RAB11B, FCGR1A, LMAN1, ICA1, AAK1, MALL, CLTA, BRSK1, RAB3A, SLC30A3, NECAP2, COPG1, SYNGR3, SYT11, CD74, CLVS1,
COPE, COPA, AP3B2, HLA-DPB1, DNAJC5, HCRT, HLA-DQA1, LDLR, SNCAIP, SLC17A8, APOB, APBA1, ECE1, HSPD1, TMED10, ROR2, ARCN1, HLA-F, AP2A2, HLA-DQA2, SV2A, SV2C, SV2B, CTLA4, SLC6A17,
TMED3, SYN1, GRIN1, B2M, SLC32A1, AP2B1, TRAPPC4, FZD2, FZD4, SLC17A6, SAR1B, SLC18A1, SLC18A2, SLC18A3, TMEM163, HLA-DQB2, SYNRG, HLA-DQB3, WNT5A, SGIP1, HLA-DQB1, FCGR1BP, SLC17A7, HLA-E, HLA-C,
MME, HLA-B, HLA-A, EPN3, HLA-G, DVL2, FZD5, DVL1, GIPC1, MTMR2, SYNPR, RAB5A, VTI1B, ATP7A, SCAMP1, SVOP, VTI1A, SYPL2, SYPL1, USO1, DLG4, SYT3, SYT2, RAB3C, RAB3B,
SYT9, SYT5, CDK16, SYT6, SYT17, SYT7, SYT10, PCSK9, RAB8A, GRIN2A, LMBRD1, SYT8, EPS15, DDC, YIPF6, ATP6V0D1, BDNF, CADM1, SYNGR1, SYTL4, STX1A, SPHK1, SLC2A8, EPN2, GRIN2B,
RAB8B, IDUA, GRIA2, CLTB, LRRK2, GRIA1, RGS19, PCLO, STON2, DRD2, KIF3A, SEPTIN6, PACS1, SYN2, VANGL2, AQP2, APP, KCNK9, DOC2B, CACFD1, SNCA, LGI3, TRIM9, PI4K2A, NECAP1,
DOC2A, SLC40A1, SYNGR2, TH, BIN1, CTTNBP2, SEC23B
